Gene set: HP_IRIS_ATROPHY
Species: Homo sapiens
Database: MSigDB 2026.2.Hs, Human Phenotype Ontology
Description: Iris atrophy. Loss of iris tissue (atrophy) [https://orcid.org/0000-0002-0736-9199]
Exact source: HP:0001089

Members (14):
ASPH, C1QTNF5, COQ2, CYP1B1, LRP5, LTBP2, MYOC, OVOL2, PAN2, PIGB, ROBO1, TEK, VWA8, ZEB2
